negative regulation of g1/s transition of mitotic cell cycle
Homo sapiens, Harmonizome dataset GO Biological Process Annotations 2015

Any cell cycle regulatory process that prevents the commitment of a cell from G1 to S phase of the mitotic cell cycle. (Gene Ontology, GO_2000134)

Link: http://amigo.geneontology.org/amigo/term/GO:2000134
Set type: biological process

Genes (97):
- ATM (ATM serine/threonine kinase)
- BCL2 (BCL2 apoptosis regulator)
- BRD7 (bromodomain containing 7)
- CASP2 (caspase 2)
- CCND1 (cyclin D1)
- CDC73 (cell division cycle 73)
- CDK2 (cyclin dependent kinase 2)
- CDKN1A (cyclin dependent kinase inhibitor 1A)
- CDKN1B (cyclin dependent kinase inhibitor 1B)
- CDKN2B (cyclin dependent kinase inhibitor 2B)
- COP1 (COP1 E3 ubiquitin ligase)
- CRADD (CARD and death domain containing adaptor protein)
- CTDSP1 (CTD small phosphatase 1)
- CTDSP2 (CTD small phosphatase 2)
- CTDSPL (CTD small phosphatase like)
- DACT1 (dishevelled binding antagonist of beta catenin 1)
- E2F7 (E2F transcription factor 7)
- EZH2 (enhancer of zeste 2 polycomb repressive complex 2 subunit)
- FBXO31 (F-box protein 31)
- FBXO7 (F-box protein 7)
- FHL1 (four and a half LIM domains 1)
- GIGYF2 (GRB10 interacting GYF protein 2)
- GML (glycosylphosphatidylinositol anchored molecule like)
- GTSE1 (G2 and S-phase expressed 1)
- HASPIN (histone H3 associated protein kinase)
- JADE1 (jade family PHD finger 1)
- KANK2 (KN motif and ankyrin repeat domains 2)
- MDM2 (MDM2 proto-oncogene)
- MUC1 (mucin 1, cell surface associated)
- MYO16 (myosin XVI)
- NACC2 (NACC family member 2)
- PIDD1 (p53-induced death domain protein 1)
- PKD2 (polycystin 2, transient receptor potential cation channel)
- PML (PML nuclear body scaffold)
- PRKDC (protein kinase, DNA-activated, catalytic subunit)
- PRMT2 (protein arginine methyltransferase 2)
- PSMA1 (proteasome 20S subunit alpha 1)
- PSMA2 (proteasome 20S subunit alpha 2)
- PSMA3 (proteasome 20S subunit alpha 3)
- PSMA4 (proteasome 20S subunit alpha 4)
- PSMA5 (proteasome 20S subunit alpha 5)
- PSMA6 (proteasome 20S subunit alpha 6)
- PSMA7 (proteasome 20S subunit alpha 7)
- PSMA8 (proteasome 20S subunit alpha 8)
- PSMB1 (proteasome 20S subunit beta 1)
- PSMB10 (proteasome 20S subunit beta 10)
- PSMB11 (proteasome subunit beta 11)
- PSMB2 (proteasome 20S subunit beta 2)
- PSMB3 (proteasome 20S subunit beta 3)
- PSMB4 (proteasome 20S subunit beta 4)
- PSMB5 (proteasome 20S subunit beta 5)
- PSMB6 (proteasome 20S subunit beta 6)
- PSMB7 (proteasome 20S subunit beta 7)
- PSMB8 (proteasome 20S subunit beta 8)
- PSMB9 (proteasome 20S subunit beta 9)
- PSMC1 (proteasome 26S subunit, ATPase 1)
- PSMC2 (proteasome 26S subunit, ATPase 2)
- PSMC3 (proteasome 26S subunit, ATPase 3)
- PSMC4 (proteasome 26S subunit, ATPase 4)
- PSMC5 (proteasome 26S subunit, ATPase 5)
- PSMC6 (proteasome 26S subunit, ATPase 6)
- PSMD1 (proteasome 26S subunit, non-ATPase 1)
- PSMD10 (proteasome 26S subunit, non-ATPase 10)
- PSMD11 (proteasome 26S subunit, non-ATPase 11)
- PSMD12 (proteasome 26S subunit, non-ATPase 12)
- PSMD13 (proteasome 26S subunit, non-ATPase 13)
- PSMD14 (proteasome 26S subunit, non-ATPase 14)
- PSMD2 (proteasome 26S subunit ubiquitin receptor, non-ATPase 2)
- PSMD3 (proteasome 26S subunit, non-ATPase 3)
- PSMD4 (proteasome 26S subunit ubiquitin receptor, non-ATPase 4)
- PSMD5 (proteasome 26S subunit, non-ATPase 5)
- PSMD6 (proteasome 26S subunit, non-ATPase 6)
- PSMD7 (proteasome 26S subunit, non-ATPase 7)
- PSMD8 (proteasome 26S subunit, non-ATPase 8)
- PSMD9 (proteasome 26S subunit, non-ATPase 9)
- PSME1 (proteasome activator subunit 1)
- PSME2 (proteasome activator subunit 2)
- PSME3 (proteasome activator subunit 3)
- PSME4 (proteasome activator subunit 4)
- PSMF1 (proteasome inhibitor subunit 1)
- PTEN (phosphatase and tensin homolog)
- RB1 (RB transcriptional corepressor 1)
- RFWD3 (ring finger and WD repeat domain 3)
- RPA2 (replication protein A2)
- RPS27A (ribosomal protein S27a)
- RPS27L (ribosomal protein S27 like)
- SLFN11 (schlafen family member 11)
- SMARCA4 (SWI/SNF related BAF chromatin remodeling complex subunit ATPase 4)
- SOX4 (SRY-box transcription factor 4)
- TP53 (tumor protein p53)
- TP63 (tumor protein p63)
- TP73 (tumor protein p73)
- TRIAP1 (TP53 regulated inhibitor of apoptosis 1)
- UBA52 (ubiquitin A-52 residue ribosomal protein fusion product 1)
- UBB (ubiquitin B)
- UBC (ubiquitin C)
- ZNF655 (zinc finger protein 655)
